Organism: Canis lupus familiaris
Source: Gene Ontology annotations
Aspect: biological process
Evidence codes: ISS sequence or structural similarity

Genes annotated directly (1):
- MSTN (myostatin): involved in, ISS

GO term: negative regulation of myoblast proliferation
Any process that stops, prevents or reduces the frequency, rate or extent of myoblast proliferation.
Identifier: GO:2000818
Parent terms: is a negative regulation of cell population proliferation; is a regulation of myoblast proliferation
Regulates: negatively regulates myoblast proliferation
